Organism: Mus musculus
Source: miEAA, miRWalk GO mature

microRNAs (3):
- mmu-miR-124-3p
- mmu-miR-17-5p
- mmu-miR-340-5p

microRNA set: GO0006518 peptide metabolic process
